Organism: Homo sapiens
Source: MSigDB 2026.2.Hs, GO biological process

Members (6):
SIX4, DMRT1, NR5A1, SOX9, SRY, GNRH1

Gene list: GOBP_MALE_SEX_DETERMINATION
male sex determination
Exact source: GO:0030238
